# Elevation of cytosolic calcium levels

Organism: Homo sapiens
Source: Enrichr library BioPlanet 2019
Set type: genes taking part in a curated pathway
Resource: https://tripod.nih.gov/bioplanet/

Genes (9):
TRPC7, STIM1, TRPC6, ITPR2, ITPR1, ORAI1, TRPC3, ITPR3, P2RX1
